ZXDC (ZXD family zinc finger C)
Homo sapiens, ChEA3 tissue library, hematopoietic

Content: genes co-expressed with the factor in samples of this tissue

Co-expressed genes (300):
RP1-102E24.6, FBRS, MYO15B, CHPF2, CICP14, SUN2, PNPLA2, ANAPC2, MCL1, LRCH4, WASH5P, LENG8, GRK2, SF1, ARHGAP4, FMNL1, KLF13, H1-10, HNRNPL, LTB4R2, SRRM2, RP11-958N24.1, PKD1P1, CLCN7, INPPL1,
AC093162.5, VIM, DDX39B, RP11-1212A22.1, ARHGEF1, MAPK8IP3, TGOLN2, BRD2, RP11-455J15.1, KMT2D, RP3-431A14.4, RP11-488L18.4, AKT1, CIC, TMEM259, ELF4, MBD6, HDAC10, SLC75A1, FOSL2, GMIP, PLEKHM2, CCNL1, DGKZ, KCNAB2,
ARHGEF2, RASGRP2, STYXL2, FUT4, ZYX, OSBPL5, ACADVL, DCAF15, PBX2, FLNA, SLC17A9, STIMATE-MUSTN1, MARK2, RPL26, TNRC18, NPEPL1, PIEZO1, ACTR1B, KDM2A, NBEAL2, CLASRP, SPI1, KDM5C, NEURL4, PREX1,
GRK6, JUNB, SBNO2, ACIN1, ZNF316, TTC9, TBC1D9B, ARHGAP45, PTGER4, AP5B1, MYH9, DOCK2, ARHGAP33, TEPSIN, RPS24, TSC22D4, RIN3, MEF2D, ATXN7L3, PER1, JUN, RASAL3, RAB44, DENND3, REXO1,
ATG16L2, ESYT2, PPP1R15A, SLC38A10, PPP6R1, UBALD1, FURIN, MAN2B1, AHNAK, CSRNP1, SH3BP1, EFHD2, ADGRE5, RP11-467I20.5, ABHD17A, NUMA1, IER2, ANXA1, AC000078.5, PLCB2, PARP10, RNF166, CCDC88B, KLF6, NCOR2,
LIMD2, TPT1, BAHCC1, ITPRID2, CSNK1G2, PPAN-P2RY11, SNRNP70, HNRNPUL1, DDX17, PRAM1, JUND, CARD9, CYBA, SSH3, NOP53, EIF4H, RALGDS, PLXND1, MYO9B, ACAP3, ATXN2L, ARL8A, SBF1, CHMP4B, SPNS2,
PPP1R12C, GNAI2, FZR1, MIDN, CHD3, MBOAT7, ZNF787, NUFIP2, GNA15, DYRK1A, RP4-816N1.8, RAB5C, MACROH2A1, SUGP2, MARCKSL1P1, MYO1G, MTA1, MAPKAPK2, TET3, MXD4, BLTP2, SERTAD2, RP5-966M1.6, ZDHHC8, RALY,
ZNF598, MAFK, RPL23AP42, P2RY4, KLF16, INPP5D, ZNF768, CORO1A, SFPQ, PLXNB2, CCDC188, PPP1R9B, PTP4A1, PRRC2A, PRR12, DLG4, TELO2, OS9, MEGF6, NDOR1, IRS2, LMF2, USF2, STIMATE, GRAMD4,
LAMP1, ARHGDIA, SART1, LEMD2, ZC3H3, ATXN1L, TRA2B, INTS1, TMEM164, ETS2, EHBP1L1, ARAP1, MGAT4B, ZNF865, PCNX3, USP19, MLLT6, ZBTB7B, TMPPE, EMB, LASP1, MID1IP1, DEF6, TYK2, WAS,
NOP9, PBXIP1, POLR2A, VSIR, RAB35, ZFP91, AKAP17A, STAC3, POM121, CITED2, CFD, DNM2, CDKN1B, HLA-B, RFLNB, KHNYN, RNF44, ATF4, PI4KA, TUBGCP6, CAPN15, RP11-274B21.4, LSM14B, MYO1F, PKN1,
USP20, EEF2, SYNGAP1, PHF1, AKIRIN2, EDC4, FOSB, ZC3H12A, TRIB1, RAB40C, TP53I13, DLST, SF3A2, MAN2C1, RPS4X, PARVG, ZMIZ2, IMPDH1, TCIRG1, SH3BP5L, ZNF219, PIM3, GUCA1B, BTG1, CTDSP1,
GAS7, PTPN23, ARRB2, GRIFIN, KIFC2, AC006946.12, C1RL, CTD-2349P21.1, RP1-72A23.1, MYO18A, KB-1572G7.5, OGFR, MRTFA, SRSF5, UBQLN1, HOMER3, NRROS, SLC6A6, ERF, DMXL2, PIWIL4, GNB1, PPP6R2, SLC26A1, PITPNM1
